ectoderm development (GO:0007398)
Mus musculus, miEAA, GO Annotations indirect mature

microRNAs (56):
mmu-let-7a-5p, mmu-let-7b-5p, mmu-let-7c-5p, mmu-let-7d-5p, mmu-let-7e-5p, mmu-let-7f-5p, mmu-let-7g-5p, mmu-let-7i-5p, mmu-miR-1199-5p, mmu-miR-122-5p, mmu-miR-126a-5p, mmu-miR-129-5p, mmu-miR-138-5p, mmu-miR-153-3p, mmu-miR-15a-5p, mmu-miR-17-5p, mmu-miR-185-5p, mmu-miR-1892, mmu-miR-1894-5p, mmu-miR-1912-3p, mmu-miR-1943-5p, mmu-miR-1961, mmu-miR-1b-3p, mmu-miR-200a-3p, mmu-miR-202-3p,
mmu-miR-203-5p, mmu-miR-210-3p, mmu-miR-223-3p, mmu-miR-26a-5p, mmu-miR-27a-3p, mmu-miR-3072-3p, mmu-miR-324-3p, mmu-miR-344d-3p, mmu-miR-344e-3p, mmu-miR-3473a, mmu-miR-3473c, mmu-miR-409-3p, mmu-miR-410-3p, mmu-miR-425-5p, mmu-miR-434-3p, mmu-miR-448-3p, mmu-miR-466b-3p, mmu-miR-466c-3p, mmu-miR-466p-3p, mmu-miR-503-5p, mmu-miR-669a-3-3p, mmu-miR-669a-3p, mmu-miR-669i, mmu-miR-669j, mmu-miR-669o-3p,
mmu-miR-680, mmu-miR-690, mmu-miR-741-3p, mmu-miR-882, mmu-miR-9-5p, mmu-miR-98-5p
